Disease: congenital disorder of glycosylation Im
Species: Homo sapiens
Database: Alliance of Genome Resources disease annotations
Description: A congenital disorder of glycosylation I that is characterized by muscular hypotonia and ichthyosis and has material basis in homozygous mutation in the DOLK gene, which encodes the enzyme responsible for the final step of the de novo biosynthesis of dolichol phosphate, on chromosome 9q34.
Identifier: DOID:0080565
Synonyms: CDG1m; CDG Im; CDGIm; congenital disorder of glycosylation 1m; Congenital Disorder of Glycosylation Type 1M; congenital disorder of glycosylation, type Im
Parent terms: is a congenital disorder of glycosylation type I; is a autosomal recessive disease
Evidence codes: IAGP association of genotype and phenotype

Associated genes (1):
- DOLK (dolichol kinase): implicated, IAGP
